# iron import into the mitochondrion

Organism: Schizosaccharomyces pombe
Source: Gene Ontology annotations
Aspect: biological process
Evidence codes: IBA biological aspect of ancestor; IEA electronic annotation; ISO sequence orthology; ISS sequence or structural similarity

The process in which iron is transported from the cytosol into the mitochondrial matrix.

Genes annotated directly (3):
- mmt1 (mitochondrial iron ion transporter): involved in, ISS
- mrs3 (mitochondrial iron ion transporter): involved in, IBA; IEA
- SPOM_SPAC4G8.08 (mitochondrial iron ion transporter): involved in, ISO

Identifier: GO:0048250
Synonyms: mitochondrial iron cation transmembrane transport; mitochondrial iron transport
Parent terms: is a iron ion transmembrane transport
